Compound: UH-AH 37
Species: Homo sapiens
Database: Probes & Drugs

Targets (4):
- CHRM2 (cholinergic receptor muscarinic 2): antagonist; biochemical pActivity 7.35
- CHRM3 (cholinergic receptor muscarinic 3): antagonist; biochemical pActivity 8.15
- CHRM4 (cholinergic receptor muscarinic 4): antagonist; biochemical pActivity 8.35
- CHRM5 (cholinergic receptor muscarinic 5): antagonist; biochemical pActivity 8.3
